Transcription factor: PHF8 (PHD finger protein 8) (part 1 of 4)
Species: Homo sapiens
Database: TFLink, small- and large-scale evidence

Targets (13616):
A1BG, A4GALT, AAAS, AACS, AADAT, AAGAB, AAK1, AAMDC, AAMP, AANAT, AAR2, AARD, AARS1, AARS2, AARSD1, AASDH, AASDHPPT, AATF, ABAT, ABCA13, ABCA2, ABCA3, ABCA5, ABCA7, ABCA8,
ABCB10, ABCB6, ABCB7, ABCB8, ABCB9, ABCC1, ABCC10, ABCC11, ABCC3, ABCC4, ABCC5, ABCC8, ABCC9, ABCD1, ABCD3, ABCD4, ABCE1, ABCF1, ABCF2, ABCF3, ABCG2, ABCG4, ABHD1, ABHD10, ABHD11,
ABHD12, ABHD12B, ABHD13, ABHD14A, ABHD14A-ACY1, ABHD14B, ABHD15, ABHD16A, ABHD17A, ABHD17B, ABHD17C, ABHD18, ABHD2, ABHD3, ABHD4, ABHD5, ABHD6, ABHD8, ABI1, ABI2, ABITRAM, ABL1, ABL2, ABLIM1, ABLIM2,
ABR, ABRACL, ABRAXAS1, ABRAXAS2, ABT1, ABTB1, ABTB2, ABTB3, ACAA1, ACAA2, ACACA, ACACB, ACAD10, ACAD11, ACAD8, ACAD9, ACADL, ACADM, ACADS, ACADSB, ACADVL, ACAN, ACAP1, ACAP2, ACAP3,
ACAT1, ACAT2, ACBD3, ACBD4, ACBD5, ACBD6, ACBD7, ACCS, ACD, ACE, ACER2, ACER3, ACHE, ACIN1, ACKR2, ACLY, ACO1, ACO2, ACOT1, ACOT11, ACOT13, ACOT2, ACOT4, ACOT7, ACOT8,
ACOT9, ACOX1, ACOX3, ACOXL, ACP1, ACP2, ACP5, ACP6, ACP7, ACRBP, ACSF2, ACSF3, ACSL1, ACSL3, ACSL4, ACSL5, ACSL6, ACSM3, ACSM4, ACSS2, ACSS3, ACTA1, ACTA2, ACTB, ACTG1,
ACTL6A, ACTMAP, ACTN1, ACTN2, ACTN3, ACTN4, ACTR10, ACTR1A, ACTR1B, ACTR2, ACTR3, ACTR3B, ACTR3C, ACTR5, ACTR6, ACTR8, ACVR1, ACVR1B, ACVR1C, ACVR2A, ACVR2B, ACVRL1, ACY1, ACY3, ACYP1,
ACYP2, ADA, ADAM10, ADAM11, ADAM15, ADAM17, ADAM19, ADAM2, ADAM22, ADAM23, ADAM29, ADAM33, ADAM8, ADAM9, ADAMTS1, ADAMTS10, ADAMTS14, ADAMTS16, ADAMTS17, ADAMTS18, ADAMTS19, ADAMTS20, ADAMTS3, ADAMTS5, ADAMTS6,
ADAMTS7, ADAMTS9, ADAMTSL3, ADAMTSL4, ADAMTSL5, ADAP1, ADAP2, ADAR, ADARB1, ADARB2, ADAT1, ADAT2, ADAT3, ADCK1, ADCK2, ADCK5, ADCY1, ADCY2, ADCY3, ADCY4, ADCY6, ADCY7, ADCY8, ADCY9, ADD1,
ADD2, ADD3, ADGRA2, ADGRA3, ADGRB2, ADGRB3, ADGRD2, ADGRE1, ADGRE2, ADGRE3, ADGRE5, ADGRF1, ADGRF3, ADGRG1, ADGRG3, ADGRG6, ADGRL1, ADGRL3, ADGRL4, ADGRV1, ADH5, ADHFE1, ADI1, ADIPOR1, ADIPOR2,
ADIRF, ADISSP, ADK, ADM, ADM2, ADNP, ADNP2, ADO, ADORA2A, ADORA2B, ADPGK, ADPRH, ADPRHL1, ADPRM, ADPRS, ADRA1D, ADRA2A, ADRA2B, ADRB1, ADRM1, ADSL, ADSS1, ADSS2, ADTRP, AEBP1,
AEBP2, AEN, AFAP1L1, AFDN, AFF1, AFF4, AFG1L, AFG2A, AFG2B, AFG3L2, AFMID, AFTPH, AGA, AGAP1, AGAP3, AGBL2, AGBL3, AGBL4, AGBL5, AGER, AGFG1, AGFG2, AGGF1, AGK, AGL,
AGMAT, AGO1, AGO2, AGO3, AGO4, AGPAT1, AGPAT2, AGPAT3, AGPAT4, AGPAT5, AGPS, AGRN, AGTPBP1, AGTRAP, AHCTF1, AHCY, AHCYL1, AHCYL2, AHDC1, AHI1, AHNAK, AHNAK2, AHR, AHRR, AHSA1,
AHSA2P, AIDA, AIF1, AIF1L, AIFM1, AIFM2, AIG1, AIM2, AIMP1, AIMP2, AIP, AIRIM, AJUBA, AK1, AK2, AK3, AK4, AK5, AK6, AK7, AK8, AK9, AKAIN1, AKAP1, AKAP10,
AKAP11, AKAP12, AKAP13, AKAP17A, AKAP19, AKAP3, AKAP5, AKAP7, AKAP8, AKAP8L, AKAP9, AKIP1, AKIRIN1, AKIRIN2, AKNA, AKR1A1, AKR1B1, AKR1C1, AKR1C2, AKR1C3, AKR1D1, AKR7A2, AKT1, AKT1S1, AKT2,
AKT3, AKTIP, ALAD, ALAS1, ALAS2, ALCAM, ALDH16A1, ALDH18A1, ALDH1A2, ALDH1A3, ALDH1B1, ALDH1L1, ALDH1L2, ALDH2, ALDH3A2, ALDH3B1, ALDH4A1, ALDH5A1, ALDH6A1, ALDH7A1, ALDH9A1, ALDOA, ALDOC, ALG1, ALG10,
ALG10B, ALG11, ALG12, ALG13, ALG14, ALG2, ALG3, ALG5, ALG6, ALG8, ALG9, ALKBH1, ALKBH2, ALKBH3, ALKBH4, ALKBH5, ALKBH6, ALKBH7, ALKBH8, ALMS1, ALOX12, ALOX12B, ALOX15, ALOX5, ALOXE3,
ALPK1, ALPL, ALS2, ALS2CL, ALX1, ALX4, ALYREF, AMACR, AMBRA1, AMD1, AMDHD1, AMDHD2, AMER1, AMER3, AMFR, AMHR2, AMIGO1, AMIGO2, AMIGO3, AMMECR1, AMMECR1L, AMN, AMN1, AMOT, AMOTL1,
AMOTL2, AMPD2, AMPD3, AMZ2, ANAPC1, ANAPC10, ANAPC11, ANAPC13, ANAPC15, ANAPC16, ANAPC2, ANAPC4, ANAPC5, ANAPC7, ANG, ANGEL1, ANGEL2, ANGPT1, ANGPTL2, ANGPTL4, ANGPTL6, ANK1, ANK3, ANKDD1A, ANKEF1,
ANKFY1, ANKH, ANKHD1, ANKHD1-EIF4EBP3, ANKIB1, ANKK1, ANKLE1, ANKLE2, ANKMY1, ANKMY2, ANKRA2, ANKRD10, ANKRD11, ANKRD12, ANKRD13A, ANKRD13B, ANKRD13C, ANKRD13C-DT, ANKRD13D, ANKRD16, ANKRD17, ANKRD18A, ANKRD18B, ANKRD23, ANKRD24,
ANKRD26, ANKRD27, ANKRD28, ANKRD29, ANKRD31, ANKRD33B, ANKRD34A, ANKRD36, ANKRD36B, ANKRD36C, ANKRD37, ANKRD39, ANKRD40, ANKRD42, ANKRD44, ANKRD46, ANKRD49, ANKRD50, ANKRD52, ANKRD53, ANKRD54, ANKRD55, ANKRD6, ANKRD60, ANKRD63,
ANKRD7, ANKRD9, ANKS1A, ANKS1B, ANKS3, ANKS6, ANKZF1, ANLN, ANO1, ANO10, ANO2, ANO4, ANO5, ANO6, ANO7, ANO8, ANO9, ANOS1, ANP32A, ANP32B, ANP32E, ANPEP, ANTKMT, ANTXR1, ANTXR2,
ANTXRL, ANXA1, ANXA11, ANXA2, ANXA2R, ANXA3, ANXA4, ANXA5, ANXA6, ANXA7, ANXA9, AOC1, AOPEP, AP1AR, AP1B1, AP1G1, AP1G2, AP1M1, AP1M2, AP1S1, AP1S2, AP1S3, AP2A1, AP2A2, AP2B1,
AP2M1, AP2S1, AP3B1, AP3B2, AP3D1, AP3M1, AP3M2, AP3S1, AP3S2, AP4B1, AP4E1, AP4M1, AP4S1, AP5B1, AP5M1, AP5S1, AP5Z1, APAF1, APBA1, APBA2, APBA3, APBB1, APBB2, APBB3, APC,
APC2, APCDD1, APEH, APEX1, APEX2, APH1A, APH1B, API5, APIP, APLF, APLNR, APLP1, APLP2, APMAP, APOA2, APOB, APOBEC3B, APOBEC3C, APOBEC3D, APOBEC3F, APOBEC3G, APOBEC3H, APOBR, APOC1, APOE,
APOL1, APOL2, APOL3, APOL4, APOL6, APOLD1, APOM, APOO, APOOL, APP, APPBP2, APPL1, APPL2, APRT, APTX, AQP1, AQP10, AQP11, AQP3, AQP4, AQP6, AQP7, AQR, AR, ARAF,
ARAP1, ARAP2, ARAP3, ARB2A, ARC, ARCN1, AREG, AREL1, ARF1, ARF3, ARF4, ARF5, ARF6, ARFGAP1, ARFGAP2, ARFGAP3, ARFGEF1, ARFGEF2, ARFGEF3, ARFIP1, ARFIP2, ARFRP1, ARG2, ARGLU1, ARHGAP1,
ARHGAP10, ARHGAP11A, ARHGAP11B, ARHGAP12, ARHGAP17, ARHGAP18, ARHGAP19, ARHGAP21, ARHGAP22, ARHGAP23, ARHGAP24, ARHGAP25, ARHGAP26, ARHGAP27, ARHGAP28, ARHGAP29, ARHGAP32, ARHGAP33, ARHGAP4, ARHGAP42, ARHGAP44, ARHGAP45, ARHGAP5, ARHGAP6, ARHGAP8,
ARHGAP9, ARHGDIA, ARHGDIB, ARHGDIG, ARHGEF1, ARHGEF10, ARHGEF10L, ARHGEF11, ARHGEF12, ARHGEF16, ARHGEF17, ARHGEF18, ARHGEF19, ARHGEF2, ARHGEF25, ARHGEF26, ARHGEF28, ARHGEF3, ARHGEF33, ARHGEF37, ARHGEF39, ARHGEF4, ARHGEF40, ARHGEF6, ARHGEF7,
ARHGEF9, ARID1A, ARID1B, ARID2, ARID3A, ARID3B, ARID4A, ARID4B, ARID5A, ARID5B, ARIH1, ARIH2, ARK2C, ARK2N, ARL1, ARL10, ARL11, ARL13B, ARL14EP, ARL15, ARL16, ARL2, ARL2-SNX15, ARL2BP, ARL3,
ARL4A, ARL4C, ARL4D, ARL5A, ARL5B, ARL6, ARL6IP1, ARL6IP4, ARL6IP5, ARL6IP6, ARL8A, ARL8B, ARLN, ARMC1, ARMC10, ARMC2, ARMC3, ARMC5, ARMC6, ARMC7, ARMC8, ARMC9, ARMCX1, ARMCX2, ARMCX3,
ARMCX4, ARMCX5, ARMCX6, ARMH1, ARMH3, ARMH4, ARNT, ARNT2, ARPC1A, ARPC1B, ARPC2, ARPC3, ARPC4, ARPC4-TTLL3, ARPC5, ARPC5L, ARPIN, ARPIN-AP3S2, ARPP19, ARRB1, ARRB2, ARRDC1, ARRDC2, ARRDC3, ARRDC4,
ARSA, ARSD, ARSG, ARSJ, ARSK, ART1, ART5, ARTN, ARV1, ARVCF, AS3MT, ASAH1, ASAH2B, ASAP1, ASAP2, ASAP3, ASB1, ASB13, ASB3, ASB6, ASB7, ASB8, ASCC1, ASCC2, ASCC3,
ASDURF, ASF1A, ASF1B, ASGR1, ASH1L, ASH2L, ASIC1, ASIC2, ASIC3, ASL, ASMTL, ASNS, ASNSD1, ASPG, ASPH, ASPHD1, ASPHD2, ASPM, ASPNAT, ASPSCR1, ASRGL1, ASS1, ASTE1, ASTN1, ASTN2,
ASXL1, ASXL2, ASXL3, ASZ1, ATAD1, ATAD2, ATAD2B, ATAD3A, ATAD3B, ATAD5, ATAT1, ATE1, ATF1, ATF2, ATF3, ATF4, ATF5, ATF6, ATF6B, ATF7, ATF7-NPFF, ATF7IP, ATF7IP2, ATG10, ATG101,
ATG12, ATG13, ATG14, ATG16L1, ATG16L2, ATG2A, ATG2B, ATG3, ATG4A, ATG4B, ATG4C, ATG4D, ATG5, ATG7, ATG9A, ATIC, ATL1, ATL2, ATL3, ATM, ATMIN, ATN1, ATOSA, ATOSB, ATOX1,
ATP10A, ATP10D, ATP11A, ATP11B, ATP11C, ATP12A, ATP13A1, ATP13A2, ATP13A3, ATP13A4, ATP1A1, ATP1A3, ATP1B1, ATP1B2, ATP1B3, ATP23, ATP2A1, ATP2A2, ATP2A3, ATP2B1, ATP2B4, ATP2C1, ATP2C2, ATP4A, ATP5F1A,
ATP5F1B, ATP5F1C, ATP5F1D, ATP5F1E, ATP5IF1, ATP5MC1, ATP5MC2, ATP5MC3, ATP5ME, ATP5MF, ATP5MF-PTCD1, ATP5MG, ATP5MJ, ATP5MK, ATP5PB, ATP5PD, ATP5PF, ATP5PO, ATP6AP1, ATP6AP1L, ATP6AP2, ATP6V0A1, ATP6V0A2, ATP6V0B, ATP6V0C,
ATP6V0D1, ATP6V0E1, ATP6V0E2, ATP6V1A, ATP6V1B2, ATP6V1C1, ATP6V1D, ATP6V1E1, ATP6V1E2, ATP6V1F, ATP6V1G1, ATP6V1G2, ATP6V1G2-DDX39B, ATP6V1H, ATP7A, ATP7B, ATP8A1, ATP8A2, ATP8B1, ATP8B2, ATP8B3, ATP8B4, ATP9A, ATP9B, ATPAF1,
ATPAF2, ATPSCKMT, ATR, ATRAID, ATRIP, ATRN, ATRNL1, ATRX, ATXN1, ATXN10, ATXN1L, ATXN2, ATXN2L, ATXN3, ATXN7, ATXN7L1, ATXN7L2, ATXN7L3, ATXN7L3B, AUH, AUNIP, AUP1, AURKA, AURKAIP1, AURKB,
AURKC, AUTS2, AVEN, AVL9, AVPI1, AVPR1A, AVPR1B, AXDND1, AXIN1, AXIN2, AXL, AZI2, AZIN1, AZIN2, B2M, B3GALNT1, B3GALNT2, B3GALT5, B3GALT6, B3GAT1, B3GAT3, B3GLCT, B3GNT2, B3GNT3, B3GNT4,
B3GNT5, B3GNT6, B3GNT8, B3GNT9, B4GALNT1, B4GALNT3, B4GALNT4, B4GALT1, B4GALT2, B4GALT3, B4GALT4, B4GALT5, B4GALT6, B4GALT7, B4GAT1, B9D1, B9D2, BAALC, BABAM1, BABAM2, BACE2, BACH1, BACH2, BAD, BAG1,
BAG2, BAG3, BAG4, BAG5, BAG6, BAHCC1, BAHD1, BAIAP2, BAIAP2L1, BAIAP3, BAK1, BAMBI, BANF1, BANK1, BANP, BAP1, BAP18, BARD1, BARHL1, BARHL2, BASP1, BATF, BATF2, BATF3, BAX,
BAZ1A, BAZ1B, BAZ2A, BAZ2B, BBC3, BBIP1, BBLN, BBOF1, BBS1, BBS10, BBS12, BBS2, BBS4, BBS5, BBS7, BBS9, BBX, BCAM, BCAN, BCAP29, BCAP31, BCAR1, BCAR3, BCAS2, BCAS3,
BCAS4, BCAT1, BCAT2, BCCIP, BCDIN3D, BCKDHA, BCKDHB, BCKDK, BCL10, BCL11A, BCL11B, BCL2, BCL2L1, BCL2L11, BCL2L12, BCL2L13, BCL2L2, BCL3, BCL6, BCL6B, BCL7A, BCL7B, BCL7C, BCL9, BCL9L,
BCLAF1, BCOR, BCORL1, BCR, BCS1L, BDH1, BDH2, BDKRB2, BDNF, BDP1, BECN1, BEGAIN, BEND3, BEND4, BEND5, BEND6, BEND7, BEST1, BEST3, BET1, BET1L, BEX2, BEX3, BEX4, BEX5,
BFAR, BFSP1, BHLHA15, BHLHE40, BHLHE41, BICC1, BICD1, BICD2, BICDL1, BICDL2, BICRA, BICRAL, BID, BIK, BIN1, BIN3, BIRC2, BIRC3, BIRC5, BIRC6, BIVM, BIVM-ERCC5, BKGD, BLCAP, BLM,
BLMH, BLOC1S1, BLOC1S2, BLOC1S3, BLOC1S4, BLOC1S5, BLOC1S5-TXNDC5, BLOC1S6, BLTP1, BLTP2, BLTP3A, BLTP3B, BLVRA, BLVRB, BLZF1, BMAL1, BMAL2, BMERB1, BMF, BMI1, BMP1, BMP2, BMP2K, BMP4, BMP6,
BMP7, BMP8A, BMP8B, BMPER, BMPR1A, BMPR2, BMS1, BNC1, BNC2, BNIP1, BNIP2, BNIP3, BNIP3L, BOC, BOD1, BOD1L1, BOLA1, BOLA3, BOP1, BORA, BORCS5, BORCS7, BORCS7-ASMT, BORCS8, BPGM,
BPHL, BPIFC, BPNT1, BPNT2, BPTF, BRAF, BRAP, BRAT1, BRCA1, BRCA2, BRCC3, BRD1, BRD10, BRD2, BRD3, BRD3OS, BRD4, BRD7, BRD8, BRD9, BRF1, BRF2, BRI3, BRI3BP, BRINP1,
BRINP2, BRINP3, BRIP1, BRIX1, BRK1, BRME1, BRMS1, BRMS1L, BROX, BRPF1, BRPF3, BRSK1, BRSK2, BRWD1, BRWD3, BSCL2, BSDC1, BSG, BSN, BST2, BTAF1, BTBD1, BTBD10, BTBD19, BTBD2,
BTBD3, BTBD6, BTBD7, BTBD8, BTBD9, BTC, BTD, BTF3, BTF3L4, BTG1, BTG2, BTG3, BTG4, BTK, BTN2A1, BTN2A2, BTN3A1, BTN3A2, BTN3A3, BTNL9, BTRC, BUB1, BUB1B, BUB3, BUD13,
BUD23, BUD31, BYSL, BZW1, BZW2, C10orf143, C10orf53, C10orf67, C10orf71, C11orf21, C11orf24, C11orf52, C11orf65, C11orf68, C11orf71, C11orf91, C11orf96, C11orf98, C12orf42, C12orf43, C12orf56, C12orf57, C12orf60, C12orf76, C14orf119,
C14orf132, C14orf39, C14orf93, C15orf40, C15orf61, C16orf46, C16orf86, C16orf95, C17orf100, C17orf113, C17orf58, C17orf67, C17orf75, C18orf21, C18orf32, C18orf54, C19orf12, C19orf25, C19orf33, C19orf38, C19orf44, C19orf47, C19orf48P, C19orf53, C19orf67,
C19orf73, C19orf81, C19orf84, C1D, C1GALT1, C1GALT1C1, C1GALT1C1L, C1orf105, C1orf122, C1orf159, C1orf167, C1orf174, C1orf198, C1orf21, C1orf216, C1orf232, C1orf35, C1orf50, C1orf52, C1orf53, C1orf56, C1orf74, C1orf87, C1orf94, C1QBP,
C1QL1, C1QL4, C1QTNF1, C1QTNF2, C1QTNF6, C1QTNF9B, C1RL, C1S, C2, C20orf96, C21orf58, C21orf91, C22orf23, C22orf39, C22orf46P, C2CD2, C2CD2L, C2CD3, C2CD4B, C2CD5, C2orf15, C2orf42, C2orf66, C2orf68, C2orf69,
C2orf76, C2orf81, C2orf92, C3, C3AR1, C3orf18, C3orf38, C3orf52, C3orf62, C3orf70, C3orf80, C3orf86P, C4orf33, C4orf36, C4orf46, C5AR2, C5orf15, C5orf22, C5orf24, C5orf34, C5orf47, C5orf52, C5orf63, C5orf67, C6orf120,
C6orf132, C6orf136, C6orf141, C6orf47, C6orf52, C6orf58, C6orf62, C6orf89, C7orf25, C7orf57, C8G, C8orf33, C8orf44, C8orf58, C8orf76, C8orf82, C8orf88, C9, C9orf40, C9orf43, C9orf72, C9orf78, C9orf85, CA10, CA11,
CA12, CA13, CA14, CA2, CA3, CA4, CA8, CA9, CAAP1, CAB39, CAB39L, CABCOCO1, CABIN1, CABLES1, CABLES2, CABP1, CABYR, CACFD1, CACHD1, CACNA1A, CACNA1B, CACNA1D, CACNA1E, CACNA1G, CACNA1H,
CACNA1S, CACNA2D1, CACNA2D2, CACNA2D4, CACNB1, CACNB2, CACNB3, CACNB4, CACNG4, CACNG6, CACNG7, CACNG8, CACTIN, CACUL1, CACYBP, CAD, CADM1, CADM2, CADM3, CADM4, CADPS2, CAGE1, CALB1, CALB2, CALCB,
CALCOCO1, CALCOCO2, CALD1, CALHM2, CALHM6, CALM1, CALM2, CALM3, CALML4, CALN1, CALR, CALR3, CALU, CAMK1, CAMK1D, CAMK1G, CAMK2D, CAMK2G, CAMK2N1, CAMK2N2, CAMK4, CAMKK1, CAMKK2, CAMKMT, CAMLG,
CAMSAP1, CAMSAP2, CAMSAP3, CAMTA1, CAMTA2, CAND1, CAND2, CANT1, CANX, CAP1, CAPG, CAPN1, CAPN10, CAPN12, CAPN14, CAPN15, CAPN2, CAPN3, CAPN5, CAPN7, CAPNS1, CAPRIN1, CAPRIN2, CAPS2, CAPZA1,
CAPZA2, CAPZB, CARD10, CARD11, CARD19, CARD6, CARD8, CARD9, CARF, CARHSP1, CARINH, CARM1, CARMIL1, CARMIL2, CARMIL3, CARNMT1, CARS1, CARS2, CASC3, CASD1, CASK, CASKIN1, CASKIN2, CASP10, CASP2,
CASP3, CASP4, CASP6, CASP7, CASP8, CASP9, CASR, CASS4, CAST, CASTOR1, CASTOR3P, CASZ1, CAT, CATSPERD, CATSPERE, CATSPERG, CATSPERQ, CAV1, CAV2, CAVIN1, CAVIN3, CBARP, CBFA2T2, CBFA2T3, CBFB,
CBL, CBLB, CBLL1, CBLN1, CBLN3, CBR1, CBR4, CBS, CBX1, CBX2, CBX3, CBX4, CBX5, CBX6, CBX7, CBX8, CBY1, CC2D1A, CC2D1B, CC2D2A, CC2D2B, CCAR1, CCAR2, CCDC102A, CCDC102B,
CCDC106, CCDC107, CCDC110, CCDC112, CCDC116, CCDC117, CCDC12, CCDC120, CCDC121, CCDC122, CCDC124, CCDC125, CCDC126, CCDC127, CCDC13, CCDC134, CCDC136, CCDC137, CCDC138, CCDC14, CCDC142, CCDC144NL, CCDC146, CCDC148, CCDC149,
CCDC15, CCDC150, CCDC157, CCDC159, CCDC163, CCDC167, CCDC169, CCDC170, CCDC171, CCDC174, CCDC175, CCDC177, CCDC178, CCDC18, CCDC181, CCDC183, CCDC184, CCDC186, CCDC191, CCDC192, CCDC22, CCDC24, CCDC25, CCDC28A, CCDC28A-AS1,
CCDC28B, CCDC3, CCDC30, CCDC32, CCDC33, CCDC34, CCDC38, CCDC39, CCDC40, CCDC42, CCDC43, CCDC47, CCDC51, CCDC57, CCDC59, CCDC6, CCDC61, CCDC62, CCDC63, CCDC66, CCDC68, CCDC69, CCDC7, CCDC71, CCDC71L,
CCDC74A, CCDC77, CCDC78, CCDC8, CCDC82, CCDC83, CCDC85B, CCDC85C, CCDC86, CCDC87, CCDC88A, CCDC88B, CCDC88C, CCDC9, CCDC90B, CCDC91, CCDC92, CCDC93, CCDC97, CCDC9B, CCHCR1, CCL24, CCL28, CCL5, CCM2,
CCM2L, CCN1, CCN2, CCNA1, CCNA2, CCNB1, CCNB1IP1, CCNB2, CCNC, CCND1, CCND2, CCND3, CCNDBP1, CCNE1, CCNE2, CCNF, CCNG1, CCNG2, CCNH, CCNI, CCNI2, CCNJ, CCNJL, CCNK, CCNL1,
CCNL2, CCNO, CCNQ, CCNT1, CCNT2, CCNY, CCNYL1, CCP110, CCPG1, CCR7, CCRL2, CCS, CCSAP, CCSER1, CCSER2, CCT2, CCT3, CCT4, CCT5, CCT6A, CCT6B, CCT7, CCT8, CCZ1, CCZ1B,
CD109, CD151, CD163L1, CD164, CD164L2, CD19, CD22, CD24, CD247, CD274, CD276, CD2AP, CD2BP2, CD300A, CD302, CD320, CD33, CD37, CD3D, CD3G, CD4, CD40, CD44, CD46, CD47,
CD52, CD53, CD55, CD58, CD59, CD63, CD69, CD70, CD72, CD74, CD81, CD82, CD83, CD84, CD8A, CD9, CD99, CD99L2, CDADC1, CDAN1, CDC123, CDC14A, CDC14B, CDC16, CDC20,
CDC20B, CDC23, CDC25A, CDC25B, CDC25C, CDC26, CDC27, CDC34, CDC37, CDC37L1, CDC40, CDC42, CDC42BPA, CDC42BPB, CDC42BPG, CDC42EP1, CDC42EP2, CDC42EP3, CDC42EP4, CDC42SE1, CDC42SE2, CDC45, CDC50A, CDC50B, CDC5L,
CDC6, CDC7, CDC73, CDCA2, CDCA3, CDCA4, CDCA5, CDCA7, CDCA7L, CDCA8, CDCP2, CDH1, CDH11, CDH15, CDH2, CDH20, CDH22, CDH23, CDH24, CDH3, CDH4, CDH6, CDH7, CDH8, CDHR2,
CDHR3, CDHR4, CDIN1, CDIP1, CDIPT, CDK1, CDK10, CDK11A, CDK11B, CDK12, CDK13, CDK14, CDK16, CDK17, CDK18, CDK19, CDK2, CDK20, CDK2AP1, CDK2AP2, CDK4, CDK5, CDK5R1, CDK5R2, CDK5RAP1,
CDK5RAP2, CDK5RAP3, CDK6, CDK7, CDK8, CDK9, CDKAL1, CDKL1, CDKL2, CDKL3, CDKL5, CDKN1A, CDKN1B, CDKN1C, CDKN2A, CDKN2AIP, CDKN2B, CDKN2C, CDKN2D, CDKN3, CDNF, CDO1, CDON, CDPF1, CDR2,
CDR2L, CDS1, CDS2, CDT1, CDV3, CDX4, CDYL, CDYL2, CEACAM19, CEACAM7, CEBPA, CEBPB, CEBPG, CEBPZ, CEBPZOS, CECR2, CELF1, CELF2, CELF4, CELF5, CELSR1, CELSR2, CELSR3, CEMIP2, CEMP1,
CENATAC, CENPA, CENPB, CENPBD1P, CENPC, CENPE, CENPF, CENPH, CENPI, CENPK, CENPL, CENPM, CENPN, CENPO, CENPP, CENPQ, CENPS, CENPS-CORT, CENPT, CENPU, CENPV, CENPW, CENPX, CEP104, CEP112,
CEP120, CEP126, CEP128, CEP131, CEP135, CEP15, CEP152, CEP162, CEP164, CEP170, CEP170B, CEP19, CEP192, CEP20, CEP250, CEP290, CEP295, CEP350, CEP41, CEP43, CEP44, CEP55, CEP57, CEP57L1, CEP63,
CEP68, CEP70, CEP72, CEP76, CEP78, CEP83, CEP85, CEP85L, CEP89, CEP95, CEP97, CEPT1, CERCAM, CERK, CERS1, CERS2, CERS4, CERS5, CERS6, CERT1, CES2, CES3, CES4A, CETN2, CETN3,
CFAP100, CFAP119, CFAP161, CFAP184, CFAP20, CFAP206, CFAP20DC, CFAP210, CFAP221, CFAP251, CFAP263, CFAP276, CFAP298, CFAP298-TCP10L, CFAP299, CFAP300, CFAP36, CFAP410, CFAP418, CFAP43, CFAP45, CFAP52, CFAP54, CFAP57, CFAP58,
CFAP61, CFAP68, CFAP69, CFAP70, CFAP73, CFAP74, CFAP91, CFAP92, CFAP96, CFAP97, CFAP99, CFD, CFDP1, CFH, CFL1, CFL2, CFLAR, CFTR, CGAS, CGB2, CGB7, CGGBP1, CGN, CGNL1, CGREF1,
CGRRF1, CH25H, CHAC1, CHAC2, CHAF1A, CHAF1B, CHAMP1, CHCHD1, CHCHD10, CHCHD2, CHCHD3, CHCHD4, CHCHD5, CHCHD6, CHCHD7, CHCT1, CHD1, CHD1L, CHD2, CHD3, CHD4, CHD6, CHD7, CHD8, CHD9,
CHDH, CHEK1, CHEK2, CHERP, CHFR, CHGA, CHGB, CHIC1, CHIC2, CHID1, CHIT1, CHKA, CHKB, CHKB-CPT1B, CHLSN, CHM, CHML, CHMP1A, CHMP1B, CHMP2A, CHMP2B, CHMP3, CHMP4A, CHMP4C, CHMP5,
CHMP6, CHMP7, CHN1, CHN2, CHORDC1, CHP1, CHPF, CHPF2, CHPT1, CHRAC1, CHRD, CHRDL1, CHRDL2, CHRM1, CHRM3, CHRNA1, CHRNA3, CHRNA4, CHRNA5, CHRNA7, CHRNB1, CHRNB2, CHRNB4, CHST10, CHST11,
CHST12, CHST13, CHST14, CHST15, CHST2, CHST3, CHST4, CHST6, CHST8, CHST9, CHSY1, CHSY3, CHTF18, CHTF8, CHTOP, CHUK, CHURC1, CHURC1-FNTB, CIAO1, CIAO2A, CIAO2B, CIAO3, CIAPIN1, CIART, CIB1,
CIB2, CIBAR1, CIC, CIDEC, CIITA, CILK1, CILP2, CIMAP3, CIMIP1, CIMIP2B, CIMIP5, CIMIP6, CINP, CIP2A, CIPC, CIRBP, CIRSR, CISD1, CISD2, CISD3, CISH, CIT, CITED1, CITED2, CITED4,
CIZ1, CKAP2, CKAP2L, CKAP4, CKAP5, CKB, CKLF, CKLF-CMTM1, CKM, CKMT2, CKS1B, CKS2, CLASP1, CLASP2, CLASRP, CLBA1, CLCC1, CLCF1, CLCN2, CLCN3, CLCN5, CLCN6, CLCN7, CLCNKB, CLDN10,
CLDN12, CLDN16, CLDN23, CLDN3, CLDN6, CLDN7, CLDND1, CLDND2, CLEC11A, CLEC16A, CLEC2B, CLEC2D, CLGN, CLHC1, CLIC1, CLIC2, CLIC3, CLIC4, CLIC6, CLINT1, CLIP1, CLIP2, CLIP4, CLK1, CLK2,
CLK3, CLK4, CLMB, CLMN, CLMP, CLN3, CLN5, CLN6, CLN8, CLNS1A, CLOCK, CLP1, CLPB, CLPP, CLPSL1, CLPSL2, CLPTM1, CLPTM1L, CLPX, CLSPN, CLSTN1, CLSTN3, CLTA, CLTB, CLTC,
CLTCL1, CLU, CLUH, CLUL1, CLVS2, CLYBL, CMAS, CMBL, CMC1, CMC2, CMC4, CMIP, CMPK1, CMPK2, CMSS1, CMTM3, CMTM4, CMTM5, CMTM6, CMTM7, CMTM8, CMTR1, CMTR2, CNBD2, CNBP,
CNDP2, CNEP1R1, CNGA1, CNGA4, CNIH1, CNIH2, CNIH3, CNIH4, CNKSR2, CNKSR3, CNMD, CNN1, CNN2, CNN3, CNNM2, CNNM3, CNNM4, CNOT1, CNOT10, CNOT11, CNOT12, CNOT2, CNOT3, CNOT4, CNOT6,
CNOT6L, CNOT7, CNOT8, CNOT9, CNP, CNPPD1, CNPY2, CNPY3, CNPY4, CNR1, CNRIP1, CNST, CNTD1, CNTLN, CNTN1, CNTNAP2, CNTNAP3B, CNTRL, CNTROB, COA1, COA3, COA4, COA5, COA6, COA7,
COA8, COASY, COBL, COBLL1, COCH, COG1, COG2, COG3, COG4, COG5, COG6, COG7, COG8, COIL, COL11A1, COL12A1, COL13A1, COL15A1, COL16A1, COL18A1, COL19A1, COL1A1, COL1A2, COL21A1, COL22A1,
COL23A1, COL24A1, COL25A1, COL27A1, COL4A1, COL4A2, COL4A3, COL4A4, COL5A1, COL6A1, COL6A2, COL6A3, COL7A1, COL8A1, COL8A2, COL9A1, COL9A3, COLEC11, COLGALT1, COLGALT2, COMMD1, COMMD10, COMMD2, COMMD3, COMMD3-BMI1,
COMMD4, COMMD5, COMMD6, COMMD7, COMMD8, COMMD9, COMT, COMTD1, COP1, COPA, COPB1, COPB2, COPE, COPG1, COPG2, COPRS, COPS2, COPS3, COPS4, COPS5, COPS6, COPS7A, COPS7B, COPS8, COPS9,
COPZ1, COPZ2, COQ10A, COQ10B, COQ2, COQ3, COQ4, COQ5, COQ6, COQ7, COQ8A, COQ8B, COQ9, CORO1A, CORO1B, CORO1C, CORO2A, CORO2B, CORO6, CORO7, CORO7-PAM16, COTL1, COX10, COX11, COX14,
COX15, COX16, COX17, COX18, COX19, COX20, COX4I1, COX5A, COX5B, COX6A1, COX6B1, COX6B2, COX6C, COX7A2, COX7A2L, COX7B, COX7C, COX8A, COXFA4, COXFA4L2, COXFA4L3, CPAMD8, CPAP, CPD, CPE,
CPEB1, CPEB2, CPEB3, CPEB4, CPED1, CPLANE1, CPLANE2, CPLX1, CPM, CPNE1, CPNE2, CPNE3, CPNE5, CPNE7, CPNE8, CPOX, CPPED1, CPQ, CPS1, CPSF1, CPSF2, CPSF3, CPSF4, CPSF6, CPSF7,
CPT1A, CPT1C, CPT2, CPTP, CPVL, CPZ, CR1L, CR2, CRABP1, CRABP2, CRACD, CRACDL, CRACR2A, CRACR2B, CRADD, CRAMP1, CRAT, CRB3, CRBN, CRCP, CREB1, CREB3, CREB3L1, CREB3L2, CREB3L4,
CREB5, CREBBP, CREBL2, CREBRF, CREBZF, CREG1, CREG2, CRELD1, CRELD2, CREM, CRHR1, CRHR2, CRIM1, CRIP1, CRIP2, CRIPAK, CRIPT, CRIPTO, CRISPLD1, CRISPLD2, CRK, CRKL, CRLF1, CRLF3, CRLS1,
CRMP1, CRNKL1, CROCC, CROT, CRPPA, CRTAC1, CRTAP, CRTC1, CRTC2, CRTC3, CRY1, CRY2, CRYBB1, CRYBG2, CRYBG3, CRYGN, CRYL1, CRYM, CRYZ, CRYZL1, CS, CSAD, CSDE1, CSE1L, CSF1,
CSGALNACT1, CSGALNACT2, CSK, CSKMT, CSMD1, CSMD2, CSNK1A1, CSNK1D, CSNK1E, CSNK1G1, CSNK1G2, CSNK1G3, CSNK2A1, CSNK2A2, CSNK2B, CSPG4, CSPG5, CSPP1, CSRNP1, CSRNP2, CSRP1, CSRP2, CST3, CSTB, CSTF1,
CSTF2, CSTF2T, CSTF3, CSTPP1, CT55, CT62, CTBP1, CTBP2, CTBS, CTC1, CTCF, CTCFL, CTDNEP1, CTDP1, CTDSP1, CTDSP2, CTDSPL, CTDSPL2, CTF1, CTH, CTHRC1, CTIF, CTNNA1, CTNNA2, CTNNAL1,
CTNNB1, CTNNBIP1, CTNNBL1, CTNND1, CTNND2, CTNS, CTPS1, CTPS2, CTR9, CTSA, CTSB, CTSC, CTSD, CTSF, CTSH, CTSL, CTSO, CTSS, CTSV, CTSZ, CTTN, CTTNBP2, CTTNBP2NL, CTU1, CTU2,
CTXN1, CTXN2, CUEDC1, CUEDC2, CUL1, CUL2, CUL3, CUL4A, CUL4B, CUL5, CUL7, CUL9, CUTA, CUTC, CUX1, CUX2, CUZD1, CWC15, CWC22, CWC25, CWC27, CWF19L1, CWF19L2, CXADR, CXCL1,
CXCL16, CXCL2, CXCL3, CXCL6, CXCR4, CXorf38, CXorf58, CXXC1, CXXC4, CXXC5, CYB561, CYB561A3, CYB561D1, CYB561D2, CYB5A, CYB5B, CYB5D1, CYB5D2, CYB5R1, CYB5R2, CYB5R3, CYB5R5, CYBA, CYBC1, CYBRD1,
CYC1, CYCS, CYFIP1, CYFIP2, CYGB, CYLD, CYP11A1, CYP1A1, CYP1B1, CYP20A1, CYP26A1, CYP27C1, CYP2E1, CYP2F1, CYP2J2, CYP2R1, CYP2S1, CYP2U1, CYP39A1, CYP3A5, CYP46A1, CYP4F8, CYP4V2, CYP51A1, CYREN,
CYRIB, CYSRT1, CYSTM1, CYTH1, CYTH2, CYTH3, CYTH4, CYTL1, CZIB, D2HGDH, DAAM1, DAAM2, DAB1, DAB2, DAB2IP, DACH2, DACT1, DACT2, DACT3, DAD1, DAG1, DAGLA, DAGLB, DALRD3, DAND5,
DAO, DAP, DAP3, DAPK1, DAPK2, DAPK3, DARS1, DARS2, DAW1, DAXX, DAZAP1, DAZAP2, DBF4, DBF4B, DBI, DBN1, DBNDD1, DBNDD2, DBNL, DBP, DBR1, DBT, DBX2, DCAF1, DCAF10,
DCAF11, DCAF12, DCAF13, DCAF15, DCAF16, DCAF17, DCAF4, DCAF5, DCAF6, DCAF7, DCAF8, DCAKD, DCBLD1, DCBLD2, DCHS1, DCHS2, DCK, DCLRE1A, DCLRE1B, DCLRE1C, DCP1A, DCP1B, DCP2, DCPH1, DCPS,
DCTD, DCTN1, DCTN2, DCTN3, DCTN4, DCTN5, DCTN6, DCTPP1, DCUN1D1, DCUN1D2, DCUN1D3, DCUN1D4, DCUN1D5, DCXR, DDA1, DDAH1, DDAH2, DDB1, DDB2, DDHD1, DDHD2, DDI2, DDIAS, DDIT3, DDIT4,
DDIT4L, DDN, DDO, DDOST, DDR1, DDR2, DDRGK1, DDX1, DDX10, DDX11, DDX17, DDX18, DDX19A, DDX19B, DDX20, DDX21, DDX23, DDX24, DDX25, DDX27, DDX28, DDX31, DDX39A, DDX39B, DDX3X,
DDX3Y, DDX41, DDX42, DDX46, DDX47, DDX49, DDX5, DDX50, DDX51, DDX52, DDX53, DDX54, DDX55, DDX56, DDX59, DDX6, DDX60L, DEAF1, DECR1, DECR2, DEDD, DEDD2, DEF6, DEF8, DEFB133,
DEGS1, DEGS2, DEK, DELE1, DEMA1, DENND10, DENND11, DENND1A, DENND1B, DENND1C, DENND2B, DENND2C, DENND2D, DENND3, DENND4A, DENND4B, DENND4C, DENND5A, DENND5B, DENND6A, DENND6B, DENR, DEPDC1, DEPDC1B, DEPDC4,
DEPDC5, DEPDC7, DEPP1, DERA, DERL1, DERL2, DERL3, DERPC, DES, DESI1, DESI2, DET1, DEUP1, DEXI, DFFA, DFFB, DGAT1, DGAT2, DGCR2, DGCR6L, DGCR8, DGKA, DGKB, DGKD, DGKE,
DGKH, DGKQ, DGKZ, DGLUCY, DGUOK, DHCR24, DHCR7, DHDDS, DHDH, DHFR, DHFR2, DHH, DHODH, DHPS, DHRS1, DHRS11, DHRS12, DHRS13, DHRS2, DHRS3, DHRS4, DHRS4L2, DHRS7, DHRS7B, DHRSX,
DHTKD1, DHX15, DHX16, DHX29, DHX30, DHX32, DHX33, DHX34, DHX35, DHX36, DHX37, DHX38, DHX40, DHX57, DHX58, DHX8, DHX9, DIABLO, DIAPH1, DIAPH2, DIAPH3, DICER1, DIDO1, DIMT1, DIO1,
DIP2A, DIP2B, DIP2C, DIPK1A, DIPK1B, DIPK2A, DIRAS1, DIS3, DIS3L, DIS3L2, DISC1, DISP2, DISP3, DIXDC1, DKC1, DKK1, DKK2, DKK3, DKKL1, DLAT, DLC1, DLD, DLEC1, DLEU1, DLEU7,
DLG1, DLG2, DLG3, DLG4, DLG5, DLGAP1, DLGAP3, DLGAP4, DLGAP5, DLK1, DLL1, DLL3, DLL4, DLST, DLX1, DLX2, DLX4, DLX6, DMAC2, DMAC2L, DMAP1, DMC1, DMD, DMGDH, DMKN,
DMPK, DMRT2, DMRTA1, DMTF1, DMTN, DMWD, DMXL1, DMXL2, DNA2, DNAAF1, DNAAF10, DNAAF11, DNAAF19, DNAAF2, DNAAF3, DNAAF4, DNAAF5, DNAAF6, DNAAF8, DNAAF9, DNAH1, DNAH10, DNAH11, DNAH14, DNAH2,
DNAH3, DNAH6, DNAH7, DNAH8, DNAI1, DNAI3, DNAI4, DNAI7, DNAJA1, DNAJA2, DNAJA3, DNAJA4, DNAJB1, DNAJB11, DNAJB12, DNAJB14, DNAJB2, DNAJB4, DNAJB5, DNAJB6, DNAJB9, DNAJC1, DNAJC10, DNAJC11, DNAJC12,
DNAJC13, DNAJC14, DNAJC16, DNAJC17, DNAJC18, DNAJC19, DNAJC2, DNAJC21, DNAJC24, DNAJC25, DNAJC25-GNG10, DNAJC27, DNAJC28, DNAJC3, DNAJC30, DNAJC4, DNAJC5, DNAJC6, DNAJC7, DNAJC8, DNAL1, DNAL4, DNALI1, DNASE1, DNASE1L1,
DNASE2, DNER, DNHD1, DNLZ, DNM1, DNM1L, DNM2, DNM3, DNMBP, DNMT1, DNMT3A, DNMT3B, DNPEP, DNPH1, DNTTIP1, DNTTIP2, DOC2A, DOCK1, DOCK10, DOCK11, DOCK2, DOCK3, DOCK4, DOCK5, DOCK6,
DOCK7, DOCK8, DOCK9, DOHH, DOK1, DOK2, DOK3, DOK4, DOK5, DOK6, DOLK, DOLPP1, DONSON, DOP1A, DOP1B, DORIP1, DOT1L, DPAGT1, DPCD, DPEP2, DPEP3, DPF1, DPF2, DPF3, DPH1,
DPH2, DPH3, DPH5, DPH6, DPH7, DPM1, DPM2, DPM3, DPP3, DPP6, DPP7, DPP8, DPP9, DPPA4, DPY19L1, DPY19L2, DPY19L3, DPY19L4, DPY30, DPYD, DPYSL2, DPYSL3, DPYSL5, DR1, DRAM1,
DRAM2, DRAP1, DRAXIN, DRC1, DRC10, DRC3, DRC4, DRC5, DRC8, DRC9, DRD4, DRG1, DRG2, DROSHA, DSC2, DSC3, DSCC1, DSCR4, DSCR8, DSE, DSEL, DSG2, DSN1, DSP, DST,
DSTN, DSTYK, DTD1, DTD2, DTL, DTNA, DTNB, DTNBP1, DTWD1, DTWD2, DTX2, DTX3, DTX3L, DTX4, DTYMK, DUS1L, DUS2, DUS3L, DUS4L, DUSP1, DUSP10, DUSP11, DUSP12, DUSP13B, DUSP14,
DUSP15, DUSP16, DUSP18, DUSP19, DUSP2, DUSP21, DUSP22, DUSP23, DUSP28, DUSP3, DUSP4, DUSP5, DUSP6, DUSP7, DUSP8, DUSP9, DUT, DVL1, DVL2, DVL3, DXO, DYDC1, DYM, DYNC1H1, DYNC1I2,
DYNC1LI1, DYNC1LI2, DYNC2H1, DYNC2I1, DYNC2I2, DYNC2LI1, DYNLL1, DYNLL2, DYNLRB1, DYNLRB2, DYNLT1, DYNLT2, DYNLT2B, DYNLT3, DYNLT4, DYNLT5, DYRK1A, DYRK1B, DYRK2, DYRK3, DYRK4, DYSF, DZANK1, DZIP1, DZIP1L,
DZIP3, E2F1, E2F2, E2F3, E2F4, E2F5, E2F6, E2F7, E2F8, E4F1, EAF1, EAF2, EAPP, EARS2, EBAG9, EBF2, EBF3, EBF4, EBNA1BP2, EBP, EBPL, ECD, ECE1, ECE2, ECEL1,
ECH1, ECHDC1, ECHDC2, ECHDC3, ECHS1, ECI1, ECI2, ECM1, ECPAS, ECSIT, ECT2, ECT2L, EDA, EDARADD, EDC3, EDC4, EDEM1, EDEM2, EDEM3, EDF1, EDIL3, EDN2, EDRF1, EEA1, EED,
EEF1A1, EEF1A2, EEF1AKMT1, EEF1AKMT2, EEF1AKMT3, EEF1AKMT4, EEF1AKMT4-ECE2, EEF1B2, EEF1D, EEF1E1, EEF1E1-BLOC1S5, EEF1G, EEF2, EEF2K, EEF2KMT, EEFSEC, EEIG1, EEIG2, EEPD1, EFCAB10, EFCAB11, EFCAB12, EFCAB13, EFCAB14, EFCAB5,
EFCAB6, EFCAB7, EFEMP1, EFEMP2, EFHB, EFHC1, EFHC2, EFHD1, EFHD2, EFL1, EFNA1, EFNA2, EFNA3, EFNA4, EFNA5, EFNB1, EFNB2, EFR3A, EFR3B, EFS, EFTUD2, EGF, EGFL7, EGFLAM, EGFR
